# P4.aaa

Organism: Caenorhabditis elegans
Source: WormBase anatomy annotations

post-embryonic cell of pedigree P4.aaa

Genes expressed here (1):
- pag-3 (Zinc finger protein GFI1 homolog pag-3): WBPaper00002800; WBPaper00005229

Identifier: WBbt:0007247
Parent terms: is a post-embryonic cell
